GOBP_CORNIFIED_ENVELOPE_ASSEMBLY
Mus musculus, MSigDB 2026.2.Mm, GO biological process

cornified envelope assembly

Exact source: GO:1903575

Members (8):
- Casp14 (caspase 14)
- Dmkn (dermokine)
- Hdac3 (histone deacetylase 3)
- Mafb (MAF bZIP transcription factor B)
- Psap (prosaposin)
- Stx2 (syntaxin 2)
- Stx4a (syntaxin 4A (placental))
- Ugcg (UDP-glucose ceramide glucosyltransferase)
